Organism: Caenorhabditis elegans
Source: WormEnrichr library Anatomic Associations WormBase 2018
Set type: genes associated with an anatomical structure

Genes (36):
arl-13 arl-6 bbs-1 bbs-2 bbs-5 bbs-8 cat-2 ceh-13 che-13 che-2 cho-1 daf-25 dmd-3 dop-4 eat-20 gly-2 ida-1 ins-2 ldb-1 lov-1 mab-20 mab-21 mab-23 mab-3 mec-6
nphp-1 osm-12 osm-5 pkd-2 sop-3 tba-9 tbb-4 ten-1 unc-130 unc-17 unc-47

Gene set: ray neuron type A(WBbt:0006972)
